# dorsal aorta morphogenesis

Organism: Bos taurus
Source: Gene Ontology annotations
Aspect: biological process
Evidence codes: IEA electronic annotation

The process in which the anatomical structures of the dorsal aorta are generated and organized. The dorsal aorta is a blood vessel in a single-pass circulatory system that carries oxygenated blood from the gills to the rest of the body. In a single-pass circulatory system blood passes once through the heart to supply the body once.

Genes annotated directly (2):
- ACVRL1 (activin A receptor like type 1): involved in, IEA
- ENG (endoglin): involved in, IEA

Identifier: GO:0035912
Parent terms: is a aorta morphogenesis; part of dorsal aorta development
